# PKNOX2 (PBX/knotted 1 homeobox 2)

Organism: Homo sapiens
Source: ChEA3, ARCHS4 co-expression library
Content: the 300 genes whose expression follows the factor's most closely across public RNA-seq samples

Co-expressed genes (300):
MECOM CCDC13 HOXB13 HLA-V GPM6A ZNF414 GABRA2 BNC2 USP17L17 LST1 GRAMD1B MEIS2 GABRA3 SBK1 DAW1 RPL23AP48 BORCS8 TMCO5B RREB1 RPH3A EMX2 DPPA4 FNIP2 MROH7 PPIAL4G
BTBD19 SEPTIN7P2 SCAND2P KRT26 GMFB ADGRF1 ANKRD30BL PNPLA4 SMG1P7 CDK12 MC2R NBPF3 TRIM60P13 MORF4L2P1 PCDHB1 ZNF302 IGSF9 CADM1 SAMD12 NUPR1 PITPNM3 KIAA1328 ADAMTSL3 NAV3 MTRF1LP2
ZNF354B REXO1L1P POU2AF1 TCF21 MYLK3 KCNJ2 COX5BP8 KSR2 KLLN CHD5 TRPS1 ATXN3 CT55 KCNJ5 KCNB1 NDUFV3 ZNF585B HNRNPA1P54 SRRM4 OR4F8P ZNF26 PDE10A KCNJ3 ASTN2 MIPOL1
MCF2L2 KCNJ6 EBF1 CDH8 RPAP2 WTIP FAM228B METTL21A GRIN2B PAX5 PDP2 DPY19L2P2 KCNT1 TTC7B ZNF70 SOX5 CIT TMEM212 CDC27P1 CYSLTR1 OR4K11P ZFHX3 FRK SULT1B1 ASB3
ADGRF2P ARL10 INTU SCLY CCDC125 ITGB3BP MICAL3 UNC80 CD300E LGI1 SLC35E3 CACNA1D SLC22A20P PEAK1 YJEFN3 FAM90A12 CNGB1 ACOT11 DNM1P51 RPS6KA5 CA5A FSIP2 DDX6 CFAP54 OR2B8
VPS53 TFAP4 TRIM41 WDPCP ZNF445 TARM1 FAM90A24 KALRN HOOK3 NTRK3 XKR4 FOXK1 INO80C BRSK2 SFT2D2 SHANK1 NEDD4 ACBD7 CSMD1 TRIM72 POLR2J3 CCDC144A HMGA2 RNFT2 KBTBD6
ONECUT3 STUM TLCD2 GRM2 ZC3H8 IFT81 RPLP0P2 MORC4 LRAT MAS1 OR1L3 PPARA PLA2G7 MAPKBP1 ABCA9 EFCAB12 SHISA9 SCN2B CDH4 MGAT4C FAM221A YLPM1 SPTBN4 ZNF66 MED9
ATP9B ODF2L PDZD7 RND1 ZBTB8B FGFR1OP2P1 PLXNA4 CELF4 RILPL1 DNM1P47 MAGI2 DLGAP2 ERC2 CCNL1 SRCIN1 ZNF8 ARHGEF9 HELB PCLO ZNF793 ORC4 CCDC122 GRIN1 ZNF670-ZNF695 CEP43
ANKRD24 HERC2P8 DOCK3 TMEM182 BLOC1S6 CACNA1A PCNT TOGARAM2 CSPG4P12 TCEANC2 XPNPEP3 GPR82 HERC2P5 FGF13 OR2J3 ADCY2 XKR9 AP1M1 PTPN14 MCF2L ZNF556 ZNF347 HLA-DQA1 AFF2 MEIOC
ZNF268 PPP2R2C JADE1 KPNA5 DEFB125 ZNF519 RASEF USP17L15 APOOL TTBK1 RBMS3 RIMS2 SPATA31E2P TBC1D8B KYNU WDR87 PCSK7 H2BC26 GNRHR2 DDX39B CBX1P5 CDKL5 SLC2A11 GPC2 DOCK7
GADL1 LRRC57 PKD1 TBC1D7 LSAMP CACNG8 CELF5 BTBD7P1 UNC13A PEX26 ZNF969P MTCL2 BTN3A2 ACKR2 MYORG S1PR2 HIPK2 MRE11 KCNK6 TSLIG3C JAKMIP3 CLEC16A EMP2 SLC38A6 ARID1B
PHLDB1 SNX18P12 ZAN ANKLE2 TNRC18 GSDMC GEMIN6 GTF2IRD2 ELOA3DP METTL2B USP17L11 TMEM192 USP17L24 USP17L25 USP17L26 NPAS3 C2CD3 SNX18P4 NOS1AP NPIPB4 ST3GAL2 HTN1 GRM1 HECW1 CLN5
